# Aldehyde oxidase deficiency

Organism: Homo sapiens
Source: Human Phenotype Ontology gene annotations

A reduction in aldehyde oxidase level.

Genes with this phenotype in their diseases (2):
- MOCOS (molybdenum cofactor sulfurase): xanthinuria type II (OMIM:603592)
- MOCS1 (molybdenum cofactor synthesis 1): sulfite oxidase deficiency due to molybdenum cofactor deficiency type A (OMIM:252150)

Identifier: HP:0002932
Parent terms: is a Abnormal circulating enzyme concentration or activity
